Organism: Saccharomyces cerevisiae
Source: TFLink, small- and large-scale evidence

Targets (257):
ABF2, ADD66, ADK1, ADR1, AFR1, AGA1, AIM39, ALB1, ALD6, APC4, APC9, AQR1, AQY2, ARC19, ARF1, ARF2, ARI1, ARL1, ARX1, ATG34, ATG39, ATO2, ATP25, ATP4, ATP7,
BFR2, BIG1, BIK1, BIO2, BMH2, BMT2, BTN2, CAR2, CAT8, CBP3, CHS2, CHS3, CKB2, CMK1, COA1, COG5, COS8, COX17, CRC1, CSR2, CUP1-1, CUP1-2, CUR1, CYK3, CYT2,
DAD2, DBP7, DHR2, DOG2, DRS1, DSF1, EAF7, ECM1, ECM13, EDS1, EMC4, EMI2, EMW1, ENA1, ENP1, ENT4, ERG28, FAU1, FCF2, FES1, FET4, FIT2, FIT3, FMP45, FMP48,
FUI1, FYV7, GAC1, GAL1, GAL10, GAL3, GAL4, GAL7, GDB1, GEP3, GIM5, GIP2, GLC3, GLG1, GLO1, GPP2, GPX2, GRX3, GSY1, GUT1, GUT2, HAL1, HCA4, HFD1, HHF1,
HHO1, HHT1, HIM1, HIS3, HRT3, HTA1, HXK1, HXT1, HXT13, HXT15, HXT16, HXT2, HXT3, HXT4, HXT6, ICL1, ICL2, ICS2, ICT1, IFM1, IGD1, IMA1, IMA4, IPI3, ISF1,
IZH1, JEN1, KIN82, KRI1, LEE1, LSC2, LSM1, LSP1, MAK16, MAL11, MAL31, MAL32, MAL33, MBF1, MBR1, MCD4, MET10, MF(ALPHA)1, MF(ALPHA)2, MIG1, MRPL10, MRPL6, MRPS18, MTH1, MUM3,
NAM9, NDJ1, NET1, NOP4, NPL3, NQM1, NSG2, NTH2, NUP159, OPI1, OPT1, OYE3, PAA1, PAH1, PAU15, PDR15, PET100, PFK26, PHO11, PHO3, PHO5, PHO89, POP5, PRE5, PRE9,
PRK1, PRM7, PSH1, RAD16, RCL1, RDI1, REI1, RFA2, RGS2, RIF1, RIT1, RIX1, RNT1, RPA12, RPC19, RPI1, RPO41, RPR2, RPS1B, RRP9, RRT6, RSA4, RTC6, SAG1, SAP185,
SEC6, SEC72, SHU2, SIT1, SND2, SNF3, SNX3, SOF1, SPC1, SPO14, SPO73, SRP14, SSA4, SSL2, STD1, STP2, SUC2, SWI1, SYN8, TCB3, TDA10, TIM11, TMA10, TMA46, TOD6,
TOS6, TOS8, TPK3, TPO1, TRM12, TRM2, TY1B-A, TYR1, UBC6, UBC8, UBP11, UBP9, UPF3, USV1, UTP13, UTP14, UTP15, UTP18, UTP21, UTP6, VAM7, VHS1, VMA8, VTH2, WSC4,
YCK3, YEF1, YHI9, YNK1, YPK2, YPT7, YSA1

Transcription factor: MIG2 (Mig2p)
